Organism: Mus musculus
Source: Rat Genome Database Pathway Ontology annotations
Evidence codes: ISO sequence orthology; TAS traceable author statement

Genes annotated directly (25):
- Ache (acetylcholinesterase): ISO PMID:17786266
- Agrn (agrin): TAS PMID:23032192
- Chat (choline O-acetyltransferase): ISO PMID:23677775
- Chrna1 (cholinergic receptor nicotinic alpha 1 subunit): TAS PMID:23032192; ISO PMID:19126755
- Chrna10 (cholinergic receptor, nicotinic, alpha polypeptide 10): ISO PMID:19126755
- Chrna2 (cholinergic receptor nicotinic alpha 2 subunit): ISO PMID:19126755
- Chrna3 (cholinergic receptor, nicotinic, alpha polypeptide 3): ISO PMID:19126755
- Chrna4 (cholinergic receptor, nicotinic, alpha polypeptide 4): ISO PMID:19126755
- Chrna5 (cholinergic receptor, nicotinic, alpha polypeptide 5): ISO PMID:19126755
- Chrna6 (cholinergic receptor, nicotinic, alpha polypeptide 6): ISO PMID:19126755
- Chrna7 (cholinergic receptor, nicotinic, alpha polypeptide 7): ISO PMID:19126755
- Chrna9 (cholinergic receptor, nicotinic, alpha polypeptide 9): ISO PMID:19126755
- Chrnb1 (cholinergic receptor nicotinic beta 1 subunit): TAS PMID:23032192; ISO PMID:19126755
- Chrnb2 (cholinergic receptor nicotinic beta 2 subunit): ISO PMID:19126755
- Chrnb3 (cholinergic receptor, nicotinic, beta polypeptide 3): ISO PMID:19126755
- Chrnb4 (cholinergic receptor, nicotinic, beta polypeptide 4): ISO PMID:19126755
- Chrnd (cholinergic receptor, nicotinic, delta polypeptide): TAS PMID:23032192; ISO PMID:19126755
- Chrne (cholinergic receptor, nicotinic, epsilon polypeptide): TAS PMID:23032192; ISO PMID:19126755
- Chrng (cholinergic receptor, nicotinic, gamma polypeptide): TAS PMID:23032192; ISO PMID:19126755
- Dok7 (docking protein 7): TAS PMID:23032192
- Lrp4 (low density lipoprotein receptor-related protein 4): TAS PMID:23032192
- Musk (muscle, skeletal, receptor tyrosine kinase): TAS PMID:23032192
- Rapsn (receptor-associated protein of the synapse): TAS PMID:23032192
- Slc18a3 (solute carrier family 18 (vesicular monoamine), member 3): ISO PMID:23677775
- Slc5a7 (solute carrier family 5 (choline transporter), member 7): ISO PMID:23677775

Pathway: acetylcholine signaling pathway via nicotinic acetylcholine receptor
Activation of the pentameric ionotropic nicotinic acetylcholine receptor leads to membrane depolarization and subsequent excitatory transmission. A salient feature of presynaptic signaling is promoting the release of various neurotransmitters depending on the neuron expressing the receptors.
Identifier: PW:0000842
Parent terms: is a acetylcholine signaling pathway
